Organism: Mus musculus
Source: miEAA, miRTarBase mature

microRNAs (7):
mmu-miR-290a-5p, mmu-miR-292a-5p, mmu-miR-3084-3p, mmu-miR-3087-3p, mmu-miR-3110-5p, mmu-miR-3470a, mmu-miR-5125

microRNA set: Rangap1
